Gene list: hubs gene fatty live
Species: Homo sapiens
Database: Enrichr library Enrichr Users Contributed Lists 2020
Set type: gene lists contributed by users
Resource: https://maayanlab.cloud/Enrichr

Genes (118):
- CREM (cAMP responsive element modulator)
- INHBE (inhibin subunit beta E)
- GCLC (glutamate-cysteine ligase catalytic subunit)
- ME1 (malic enzyme 1)
- SIRT1 (sirtuin 1)
- JUNB (JunB proto-oncogene, AP-1 transcription factor subunit)
- PRKCE (protein kinase C epsilon)
- DUSP6 (dual specificity phosphatase 6)
- ATF3 (activating transcription factor 3)
- FOSB (FosB proto-oncogene, AP-1 transcription factor subunit)
- ADRB2 (adrenoceptor beta 2)
- GDF15 (growth differentiation factor 15)
- FDFT1 (farnesyl-diphosphate farnesyltransferase 1)
- FASN (fatty acid synthase)
- PPBP (pro-platelet basic protein)
- SELE (selectin E)
- TNFSF11 (TNF superfamily member 11)
- SDS (serine dehydratase)
- PER1 (period circadian regulator 1)
- SKIL (SKI like proto-oncogene)
- ZFP36 (ZFP36 zinc finger CCCH-type)
- BTG2 (BTG anti-proliferation factor 2)
- TOB1 (transducer of ERBB2, 1)
- LONRF1 (LON peptidase N-terminal domain and ring finger 1)
- MYO5B (myosin VB)
- SERPINE1 (serpin family E member 1)
- ZBTB16 (zinc finger and BTB domain containing 16)
- NAMPT (nicotinamide phosphoribosyltransferase)
- IGFBP1 (insulin like growth factor binding protein 1)
- IGFBP2 (insulin like growth factor binding protein 2)
- LGALS1 (galectin 1)
- SRSF6 (serine and arginine rich splicing factor 6)
- AKR1C1 (aldo-keto reductase family 1 member C1)
- DHCR7 (7-dehydrocholesterol reductase)
- ATM (ATM serine/threonine kinase)
- THBS1 (thrombospondin 1)
- CYP4A22 (cytochrome P450 family 4 subfamily A member 22)
- ABCB11 (ATP binding cassette subfamily B member 11)
- WDFY2 (WD repeat and FYVE domain containing 2)
- NCOR1 (nuclear receptor corepressor 1)
- SQLE (squalene epoxidase)
- CYP1A1 (cytochrome P450 family 1 subfamily A member 1)
- CYP4A11 (cytochrome P450 family 4 subfamily A member 11)
- CEBPD (CCAAT enhancer binding protein delta)
- MBNL1 (muscleblind like splicing regulator 1)
- MAGI1 (membrane associated guanylate kinase, WW and PDZ domain containing 1)
- NR5A2 (nuclear receptor subfamily 5 group A member 2)
- HSPD1 (heat shock protein family D (Hsp60) member 1)
- ABCB4 (ATP binding cassette subfamily B member 4)
- FADS1 (fatty acid desaturase 1)
- GPAM (glycerol-3-phosphate acyltransferase, mitochondrial)
- LEPR (leptin receptor)
- AJUBA (ajuba LIM protein)
- IRS2 (insulin receptor substrate 2)
- REL (REL proto-oncogene, NF-kB subunit)
- HNRNPU (heterogeneous nuclear ribonucleoprotein U)
- SRSF4 (serine and arginine rich splicing factor 4)
- NSDHL (NAD(P) dependent 3-beta-hydroxysteroid dehydrogenase NSDHL)
- TPM4 (tropomyosin 4)
- NFE2L2 (NFE2 like bZIP transcription factor 2)
- NR3C1 (nuclear receptor subfamily 3 group C member 1)
- MCL1 (MCL1 apoptosis regulator, BCL2 family member)
- SCD (stearoyl-CoA desaturase)
- SHBG (sex hormone binding globulin)
- PPAT (phosphoribosyl pyrophosphate amidotransferase)
- FOXO1 (forkhead box O1)
- AKR1C3 (aldo-keto reductase family 1 member C3)
- CTNNB1 (catenin beta 1)
- AKR1C2 (aldo-keto reductase family 1 member C2)
- PIK3C2A (phosphatidylinositol-4-phosphate 3-kinase catalytic subunit type 2 alpha)
- AKR1C4 (aldo-keto reductase family 1 member C4)
- NFIL3 (nuclear factor, interleukin 3 regulated)
- NR4A1 (nuclear receptor subfamily 4 group A member 1)
- CISH (cytokine inducible SH2 containing protein)
- HPRT1 (hypoxanthine phosphoribosyltransferase 1)
- IER2 (immediate early response 2)
- CYP2B6 (cytochrome P450 family 2 subfamily B member 6)
- LDLR (low density lipoprotein receptor)
- EGR2 (early growth response 2)
- ENO3 (enolase 3)
- FST (follistatin)
- FOS (Fos proto-oncogene, AP-1 transcription factor subunit)
- NF1 (neurofibromin 1)
- DUSP1 (dual specificity phosphatase 1)
- AKAP9 (A-kinase anchoring protein 9)
- FABP4 (fatty acid binding protein 4)
- ALAS1 (5'-aminolevulinate synthase 1)
- FN1 (fibronectin 1)
- CCL2 (C-C motif chemokine ligand 2)
- MAFF (MAF bZIP transcription factor F)
- EIF4A1 (eukaryotic translation initiation factor 4A1)
- PDE11A (phosphodiesterase 11A)
- BCL2L11 (BCL2 like 11)
- EGR1 (early growth response 1)
- UBE2D3 (ubiquitin conjugating enzyme E2 D3)
- ELOVL6 (ELOVL fatty acid elongase 6)
- FNBP1 (formin binding protein 1)
- PTGS2 (prostaglandin-endoperoxide synthase 2)
- RHOB (ras homolog family member B)
- TRIB1 (tribbles pseudokinase 1)
- FAT1 (FAT atypical cadherin 1)
- TSC22D3 (TSC22 domain family member 3)
- KLF4 (KLF transcription factor 4)
- SMURF1 (SMAD specific E3 ubiquitin protein ligase 1)
- IRF8 (interferon regulatory factor 8)
- PTEN (phosphatase and tensin homolog)
- CYP7A1 (cytochrome P450 family 7 subfamily A member 1)
- TF (transferrin)
- SOCS2 (suppressor of cytokine signaling 2)
- IRS1 (insulin receptor substrate 1)
- NR4A2 (nuclear receptor subfamily 4 group A member 2)
- SPINK1 (serine peptidase inhibitor Kazal type 1)
- ARRDC3 (arrestin domain containing 3)
- PLA2G2A (phospholipase A2 group IIA)
- IL1RN (interleukin 1 receptor antagonist)
- RND3 (Rho family GTPase 3)
- FOSL2 (FOS like 2, AP-1 transcription factor subunit)
- KLF6 (KLF transcription factor 6)
